# positive regulation of telomere maintenance

Organism: Macaca mulatta
Source: Gene Ontology annotations
Aspect: biological process
Evidence codes: IEA electronic annotation

Any process that activates or increases the frequency, rate or extent of a process that affects and monitors the activity of telomeric proteins and the length of telomeric DNA.

Genes annotated directly: involved in, IEA (14):
NBN, DHX36, SLX4, RAD50, PML, MRE11, TERF2, ATRX, PPP1R10, GNL3, MAPK3, RTEL1, SIRT6, MAPK1

Further genes annotated to more specific terms (20):
ACTL6A, ANKRD66, ATM, CCT2, CCT7, ERCC1, FBXO4, HNRNPA1, INO80, INO80C, INO80D, NABP2, NFRKB, PARN, POT1, RUVBL1, TFPT, TNKS, TNKS2, YY1

Identifier: GO:0032206
Synonyms: up regulation of telomere maintenance; up-regulation of telomere maintenance; upregulation of telomere maintenance
Parent terms: is a regulation of telomere maintenance; is a positive regulation of DNA metabolic process; is a positive regulation of chromosome organization
Regulates: positively regulates telomere maintenance
Child terms with annotated genes: positive regulation of telomere capping (5); positive regulation of telomere maintenance via telomere lengthening (11); positive regulation of t-circle formation (2); positive regulation of telomere maintenance in response to DNA damage (8); positive regulation of telomeric loop disassembly (2)
